# PCP4L1

Organism: Homo sapiens
Source: miEAA, miRTarBase mature

microRNAs (54):
- hsa-miR-1226-5p
- hsa-miR-1264
- hsa-miR-1271-3p
- hsa-miR-135a-5p
- hsa-miR-135b-5p
- hsa-miR-138-1-3p
- hsa-miR-150-5p
- hsa-miR-186-3p
- hsa-miR-1914-3p
- hsa-miR-2682-3p
- hsa-miR-3182
- hsa-miR-3183
- hsa-miR-3184-5p
- hsa-miR-3616-5p
- hsa-miR-3682-5p
- hsa-miR-423-5p
- hsa-miR-4438
- hsa-miR-4446-3p
- hsa-miR-4492
- hsa-miR-4498
- hsa-miR-4505
- hsa-miR-452-3p
- hsa-miR-4677-3p
- hsa-miR-4679
- hsa-miR-4723-3p
- hsa-miR-4757-5p
- hsa-miR-5001-5p
- hsa-miR-5089-5p
- hsa-miR-515-5p
- hsa-miR-5194
- hsa-miR-519e-5p
- hsa-miR-550a-3-5p
- hsa-miR-550a-5p
- hsa-miR-550b-2-5p
- hsa-miR-573
- hsa-miR-5787
- hsa-miR-581
- hsa-miR-619-5p
- hsa-miR-6504-3p
- hsa-miR-6506-5p
- hsa-miR-6734-5p
- hsa-miR-6738-5p
- hsa-miR-6744-3p
- hsa-miR-6769b-3p
- hsa-miR-6778-3p
- hsa-miR-6781-3p
- hsa-miR-6800-3p
- hsa-miR-6805-5p
- hsa-miR-6807-5p
- hsa-miR-6834-5p
- hsa-miR-6878-3p
- hsa-miR-7151-3p
- hsa-miR-762
- hsa-miR-942-5p
